Gene list: MP:0002739 abnormal olfactory bulb development
Species: Mus musculus
Database: Enrichr library MGI Mammalian Phenotype 2017
Set type: genes associated with a phenotype

Genes (16):
- Tfap2e (transcription factor AP-2, epsilon)
- Fezf1 (Fez family zinc finger 1)
- Tbr1 (T-box brain transcription factor 1)
- Tdo2 (tryptophan 2,3-dioxygenase)
- Cdk5r1 (cyclin dependent kinase 5, regulatory subunit 1)
- Prokr2 (prokineticin receptor 2)
- Vax1 (ventral anterior homeobox 1)
- Dlx2 (distal-less homeobox 2)
- Or10a4 (olfactory receptor family 10 subfamily A member 4)
- Or55b10 (olfactory receptor family 55 subfamily B member 10)
- Casp3 (caspase 3)
- Or8a1 (olfactory receptor family 8 subfamily A member 1)
- Ccdc88a (coiled coil domain containing 88A)
- Or51e2 (olfactory receptor family 51 subfamily E member 2)
- Plxnb2 (plexin B2)
- Foxj1 (forkhead box J1)
